Organism: Sus scrofa
Source: Gene Ontology annotations
Aspect: biological process
Evidence codes: IEA electronic annotation

Genes annotated directly (1):
- TOP3A (DNA topoisomerase III alpha): involved in, IEA

Further genes annotated to more specific terms (10):
- POLG (DNA polymerase gamma, catalytic subunit)
- MGME1
- RNASEH1 (ribonuclease H1)
- POLG2 (DNA polymerase gamma 2, accessory subunit)
- ENDOG (endonuclease G)
- DNA2 (DNA replication helicase/nuclease 2)
- TWNK (twinkle mtDNA helicase)
- NEURL4 (neuralized E3 ubiquitin protein ligase 4)
- RRM1 (ribonucleotide reductase catalytic subunit M1)
- LIG3 (DNA ligase 3)

GO term: mitochondrial DNA metabolic process
The chemical reactions and pathways involving mitochondrial DNA.
Identifier: GO:0032042
Synonyms: mitochondrial DNA metabolism; mtDNA metabolic process; mtDNA metabolism
Parent terms: is a DNA metabolic process
Child terms with annotated genes: mitochondrial DNA replication (7); mitochondrial DNA catabolic process (1); mitochondrial DNA repair (4)
